Organism: Mus musculus
Source: MSigDB 2026.2.Mm, GO biological process

Members (14):
- Wbp2 (WW domain binding protein 2)
- Src (src proto-oncogene, non-receptor tyrosine kinase)
- Ube3a (ubiquitin protein ligase E3A)
- Ubr5 (ubiquitin protein ligase E3 component n-recognin 5)
- Hdac2 (histone deacetylase 2)
- Klf9 (Kruppel-like transcription factor 9)
- Psmc3ip (proteasome (prosome, macropain) 26S subunit, ATPase 3, interacting protein)
- Nedd4 (neural precursor cell expressed, developmentally down-regulated 4)
- Pgr (progesterone receptor)
- Trerf1 (transcriptional regulating factor 1)
- Zdhhc7 (zinc finger, DHHC domain containing 7)
- Ncoa1 (nuclear receptor coactivator 1)
- Phb1 (prohibitin 1)
- Errfi1 (ERBB receptor feedback inhibitor 1)

Gene set: GOBP_PROGESTERONE_RECEPTOR_SIGNALING_PATHWAY
progesterone receptor signaling pathway
Exact source: GO:0050847
